Disease: spinocerebellar ataxia 36
Species: Xenopus tropicalis
Database: Alliance of Genome Resources disease annotations
Description: An autosomal dominant cerebellar ataxia that is characterized by progressive ataxia, dysarthria, hyperreflexia, sensiorineural hearing loss and muscle atrophy, has material basis in mutation in the NOP56 gene.
Identifier: DOID:0050983
Synonyms: SCA36; spinocerebellar ataxia type 36
Parent terms: is a autosomal dominant cerebellar ataxia
Evidence codes: IEA electronic annotation

Associated genes (1):
- nop56 (NOP56 ribonucleoprotein): implicated via orthology, IEA based on NOP56 (Hsa)
